Organism: Homo sapiens
Source: Harmonizome dataset GeneRIF Biological Term Annotations
Set type: biological term
Association: gene-biological term associations from literature-supported statements describing functions of genes
Measurement: association by literature curation

Genes (58):
TGFBR2 SKOR1 POSTN WNT3A TGFB1 TLR8 MT1F CDK11B IL17A FOS CYP3A4 MT2A ANXA2 RSPO2 MIR21 HSPB6 TMSB4X HLA-DRB5 SERPINE1 TGFBR1 VCAN MIR196A1 IL6 TLR7 GNAI1
COMP JUN CCL2 MMP2 IL6R VDR NEDD4 CDKN1B GNAI2 SKP2 STAT3 FASLG MC1R MYH9 MT1A GNAI3 TP53 RUNX3 TP63 AKT1 MYH10 SP1 SFRP2 FBN1 MIR196A2
VEGFA HDGF TLR6 FOSB CCN2 IGF1 MT1G MT1X

Set: keloid
A tough heaped-up scar that rises quite abruptly above the rest of the skin. It is irregularly shaped and tends to enlarge progressively. Keloids arise when there is too much collagen formed in the dermis during the repair of connective tissue. (BRENDA Tissue and Enzyme Source Ontology, BTO_0003669)
